L-ornithine biosynthetic process
Saccharomyces cerevisiae S288C, Gene Ontology annotations

The chemical reactions and pathways resulting in the formation of ornithine, an amino acid only rarely found in proteins, but which is important in living organisms as an intermediate in the reactions of the urea cycle and in arginine biosynthesis.

Identifier: GO:0006592
Synonyms: ornithine anabolism; ornithine biosynthesis; ornithine formation; ornithine synthesis
Parent terms: is a ornithine metabolic process; is a amino acid biosynthetic process; is a non-proteinogenic amino acid biosynthetic process
Aspect: biological process
Evidence codes: IBA biological aspect of ancestor; IDA direct assay; IMP mutant phenotype; TAS traceable author statement

Genes annotated directly (4):
- ARG7 (glutamate N-acetyltransferase): involved in, IDA PMID:9428669; IBA
- ARG8 (acetylornithine transaminase): involved in, TAS PMID:205532
- ARG56 (bifunctional acetylglutamate kinase/N-acetyl-gamma-glutamyl-phosphate reductase): involved in, TAS PMID:1851947
- ARG2 (acetyl-CoA:L-glutamate N-acetyltransferase): involved in, IMP PMID:11553611; IBA
